Organism: Mus musculus
Source: MSigDB 2026.2.Mm, Mammalian Phenotype Ontology

Members (232):
4930590J08Rik, Aatf, Adamts1, Adcyap1, Adgrg6, Adm, Akr1c18, Anpep, Antxr2, Anxa7, Apc, Areg, Arhgdia, Asb4, Ash1l, Axin1, B3galnt1, B4galt1, Bmal1, Brca1, Brk1, Btf3, C3, Calcrl, Cav1,
Cbs, Ccnd1, Cct8, Cdc73, Cdh1, Cdx2, Cenpb, Cfap276, Cherp, Chuk, Clock, Clptm1, Clspn, Cnr1, Cog1, Comt, Cops2, Csf1, Csf1r, Cuzd1, Cxxc1, Dazap1, Dctn6, Ddr1, Ddx21,
Ddx46, Ddx47, Dgat1, Dhx8, Dlgap5, Dll3, Dnah11, Dnmt3a, Dscam, Eif2s1, Eif3f, Eif4e, Eny2, Eomes, Esr1, Esr2, Exosc2, Exosc7, F13a1, Fga, Fgf4, Fgfr2, Fgg, Fkbp4, Fmn2,
Foxa2, Frmd3, Fshr, Fut2, Fzd4, Gab3, Gadd45a, Ghr, Gja1, Gm20517, Gpx4, Greb1, Gsn, Gspt1, Gt(ROSA)26Sor, Hand1, Haus4, Hmx3, Hormad1, Hoxa11, Hpgd, Hspa5, Id2, Ido1, Igfbp7,
Il11ra1, Il13, Il15, Il4, Il6st, Isy1, Itgb1, Itgb3, Kalrn, Kansl3, Kcnn3, Kdm3b, Kif11, Klf5, Kpna1, Kpna6, Lbh, Ldoc1, Lif, Lpar3, Lsm2, Mbip, Mcl1, Mcrs1, Mdm2,
Mecom, Mga, Mir193b, Mir31, Mir505, Mmachc, Mrc1, Mybl1, Nars1, Ncoa1, Neurl1a, Nifk, Nos3, Notch3, Npy4r, Nr1h2, Nr5a2, Nrg1, Nrk, Nup155, Nup93, Olfm1, Osbp, Oxt, Parl,
Pcyt1a, Pdcd7, Per1, Per2, Pgr, Pin1, Pla2g4a, Pold2, Polr1d, Polr2b, Polr2j, Prl, Prl8a2, Prlr, Prmt1, Prpf4b, Psmc3, Psmc4, Ptgfr, Ptgs1, Ptgs2, Ptpn11, Pxmp2, Rad54l2, Rasa3,
Rbbp4, Rint1, Rln1, Ruvbl2, Rxfp1, Rybp, Sart3, Scfd1, Setd3, Sirt1, Skil, Slc13a1, Smarcb1, Socs5, Sptb, Src, Srd5a1, Stat5a, Stat5b, Stat6, Sting1, Stox1, Taf12, Taf13, Taf1c,
Taf1d, Taf5, Tbcb, Tbcc, Tcf23, Tgif1, Thoc3, Thoc7, Tlr3, Tnfaip3, Tnfrsf11a, Tnfsf11, Tomm20, Trim59, Tshr, Ttc1, Ttc4, Ttk, Tubgcp2, Tusc2, Tyr, Tyrobp, Ube3a, Upf1, Vezt,
Wdr73, Wnt6, Zc3h4, Zfp157, Zfp830, Znhit1, Znhit2

Gene set: MP_ABNORMAL_PREGNANCY
any anomaly in the process of maintaining a developing embryo or fetus within the female body from conception to birth
Exact source: MP:0009661
